delayed sexual maturation
Mus musculus, Mouse Genome Informatics, Mammalian Phenotype annotations of single-gene genotypes

immaturity of the sexual organs at a given age

Identifier: MP:0001938
Synonyms: delayed onset of sexual maturity; delayed sexual maturity
Parent terms: is a abnormal sexual maturation
Child terms with annotated genes: delayed vaginal opening (27); late onset of menarche (1); delayed balanopreputial separation (5); delayed estrous cycle (6)

Genes whose perturbation gives this phenotype (26):
- Alk (anaplastic lymphoma kinase): Alk<tm1.1Rhp>/Alk<tm1.1Rhp> PMID:25955180
- Brdt (bromodomain, testis-specific): Brdt<tm1a(EUCOMM)Wtsi>/Brdt<tm1a(EUCOMM)Wtsi> PMID:26994494
- Cdkn1c (cyclin dependent kinase inhibitor 1C): Cdkn1c<tm1Kat>/Cdkn1c<tm1Kat> PMID:10731669
- Cftr (CF transmembrane conductance regulator): Cftr<tm1Unc>/Cftr<tm1Unc> PMID:18325992; Cftr<tm1Kth>/Cftr<tm1Kth> PMID:18325992
- Chd7 (chromodomain helicase DNA binding protein 7): Chd7<Gt(S20-7E1)Sor>/Chd7<+> PMID:21596839
- Col1a1 (collagen, type I, alpha 1): Col1a1<tm1(tetO-Lin28a)Gqda>/Col1a1<+> PMID:20512147
- Cpap (centrosome assembly and centriole elongation protein): Cpap<tm1a(EUCOMM)Wtsi>/Cpap<tm1a(EUCOMM)Wtsi> PMID:23166506
- Fshr (follicle stimulating hormone receptor): Fshr<tm1Saco>/Fshr<tm1Saco> PMID:11466221
- Gata4 (GATA binding protein 4): Gata4<tm1.2Wtp>/Gata4<+> PMID:21248289
- Gh (growth hormone): Gh<Sma1>/Gh<Sma1> PMID:14726450
- Ghr (growth hormone receptor): Ghr<tm1Arge>/Ghr<tm1Arge> PMID:11133160; Ghr<tm1Jjk>/Ghr<tm1Jjk> PMID:10342852
- Kiss1r (KISS1 receptor): Kiss1r<tm1Coll>/Kiss1r<tm1Coll> PMID:14573733
- Lhx3 (LIM homeobox protein 3): Lhx3<tm1.1Sjr>/Lhx3<tm1.1Sjr> PMID:21149718
- Mthfr (methylenetetrahydrofolate reductase): Mthfr<tm1Rzn>/Mthfr<tm1Rzn> PMID:11181567
- Ncoa3 (nuclear receptor coactivator 3): Ncoa3<tm1Jxu>/Ncoa3<tm1Jxu> PMID:10823921
- Nsmf (NMDA receptor synaptonuclear signaling and neuronal migration factor): Nsmf<tm1a(KOMP)Wtsi>/Nsmf<tm1a(KOMP)Wtsi> PMID:25731822
- Nupr1 (nuclear protein transcription regulator 1): Nupr1<tm1Jlio>/Nupr1<tm1Jlio> PMID:18495683
- Olfm1 (olfactomedin 1): Olfm1<tm1.1Lex>/Olfm1<tm1.1Lex> PMID:26107991
- Polr3h (polymerase (RNA) III (DNA directed) polypeptide H): Polr3h<em2Cfe>/Polr3h<em2Cfe> PMID:30830215
- Rln1 (relaxin 1): Rln1<tm1Wint>/Rln1<tm1Wint> PMID:12861045
- Rpl29 (ribosomal protein L29): Rpl29<tm1Udel>/Rpl29<tm1Udel> PMID:17195189
- Smpd3 (sphingomyelin phosphodiesterase 3, neutral): Smpd3<tm1Wst>/Smpd3<tm1Wst> PMID:15764706
- Tac2 (tachykinin 2): Tac2<tm1Tigm>/Tac2<tm1Tigm> PMID:25574869
- Ube2d2a (ubiquitin-conjugating enzyme E2D 2A): Ube2d2a<tm1Ssw>/Ube2d2a<tm1Ssw> PMID:16024774
- Vgf (VGF nerve growth factor inducible): Vgf<tm1Srjs>/Vgf<tm1Srjs> PMID:10433265
- Wdr11 (WD repeat domain 11): Wdr11<Gt(Ayu21-KBW205)Imeg>/Wdr11<Gt(Ayu21-KBW205)Imeg> PMID:29263200

Further genes annotated to more specific terms (20):
Arb2a, Bmi1, Dbf, Egfr, Gnrh1, Gnrhr, Hsd17b1, Hsd17b3, Kiss1, Lepr, Lhcgr, Magel2, Mirc33, Nhlh2, Npr2, Nr2c2, Nr2f2, Rora, Snord116, Sp4
